Organism: Homo sapiens
Source: Harmonizome
Significance values for all gene-SNP pairs testing likelihood that SNP affects gene expression

## chr6_149964073_G_C_b38
SNP on Chromosome 6 (Genotype Tissue Expression, rs61742437)
Genes: ULBP1

## chr6_32607767_A_T_b38
SNP on Chromosome 6 (Genotype Tissue Expression, rs9271061)
Genes: HLA-DRB5

## chr11_65878360_G_C_b38
SNP on Chromosome 11 (Genotype Tissue Expression, rs1151519)
Genes: CTSW

## chr11_34927329_C_G_b38
SNP on Chromosome 11 (Genotype Tissue Expression, rs10488804)
Genes: APIP

## chr6_134988074_C_T_b38
SNP on Chromosome 6 (Genotype Tissue Expression, rs4445070)
Genes: ALDH8A1

## chr6_34745123_G_A_b38
SNP on Chromosome 6 (Genotype Tissue Expression, rs2764206)
Genes: BLTP3A

## chr16_70620825_C_T_b38
SNP on Chromosome 16 (Genotype Tissue Expression, rs34878593)
Genes: IL34

## chr17_76688776_T_C_b38
SNP on Chromosome 17 (Genotype Tissue Expression, rs7219390)
Genes: MXRA7

## chr16_12109932_C_T_b38
SNP on Chromosome 16 (Genotype Tissue Expression, rs350254)
Genes: SNX29

## chr11_8136063_T_C_b38
SNP on Chromosome 11 (Genotype Tissue Expression, rs10769873)
Genes: RIC3

## chr9_133592380_T_C_b38
SNP on Chromosome 9 (Genotype Tissue Expression, rs3025294)
Genes: FAM163B, ADAMTSL2, MYMK

## chr18_45983056_C_T_b38
SNP on Chromosome 18 (Genotype Tissue Expression, rs1904994722)
Genes: EPG5, PSTPIP2

## chr12_14924593_A_T_b38
SNP on Chromosome 12 (Genotype Tissue Expression, rs12312821)
Genes: ERP27

## chr5_14009814_T_C_b38
SNP on Chromosome 5 (Genotype Tissue Expression, rs429898)
Genes: DNAH5

## chr16_1828640_A_C_b38
SNP on Chromosome 16 (Genotype Tissue Expression, rs1065586)
Genes: FAHD1

## chr17_80694135_T_C_b38
SNP on Chromosome 17 (Genotype Tissue Expression, rs4889785)
Genes: NPTX1

## chr12_22541562_T_C_b38
SNP on Chromosome 12 (Genotype Tissue Expression, rs12301848)
Genes: C2CD5

## chr12_2922192_T_C_b38
SNP on Chromosome 12 (Genotype Tissue Expression, rs2302283)
Genes: TULP3

## chr8_70684573_GGTCT_G_b38
SNP on Chromosome 8 (Genotype Tissue Expression, rs67186982)
Genes: XKR9

## chr14_59485284_C_T_b38
SNP on Chromosome 14 (Genotype Tissue Expression, rs8005861)
Genes: JKAMP

## chr2_165957420_C_G_b38
SNP on Chromosome 2 (Genotype Tissue Expression, rs7562833)
Genes: SCN1A

## chr2_88147918_G_A_b38
SNP on Chromosome 2 (Genotype Tissue Expression, rs6547752)
Genes: THNSL2

## chr1_192858113_C_G_b38
SNP on Chromosome 1 (Genotype Tissue Expression, rs1231756)
Genes: RGS2

## chr2_190581965_C_A_b38
SNP on Chromosome 2 (Genotype Tissue Expression, rs7569128)
Genes: MFSD6

## chr5_177367190_G_A_b38
SNP on Chromosome 5 (Genotype Tissue Expression, rs12654812)
Genes: RGS14

## chr4_142408049_C_T_b38
SNP on Chromosome 4 (Genotype Tissue Expression, rs983767)
Genes: INPP4B

## chr12_50990004_A_G_b38
SNP on Chromosome 12 (Genotype Tissue Expression, rs706805)
Genes: SLC11A2

## chr11_74486857_G_A_b38
SNP on Chromosome 11 (Genotype Tissue Expression, rs1280220)
Genes: LIPT2

## chr9_136757507_T_C_b38
SNP on Chromosome 9 (Genotype Tissue Expression, rs12004931)
Genes: LCN8

## chr19_2812155_A_G_b38
SNP on Chromosome 19 (Genotype Tissue Expression, rs941407)
Genes: THOP1


Collection: GTEx eQTL 2025
